Organism: Homo sapiens
Source: miEAA, miRTarBase mature

microRNAs (17):
- hsa-miR-548av-3p
- hsa-miR-7113-3p
- hsa-miR-593-3p
- hsa-miR-4713-5p
- hsa-miR-6845-3p
- hsa-miR-4469
- hsa-miR-627-3p
- hsa-miR-4685-3p
- hsa-miR-2276-5p
- hsa-miR-6892-3p
- hsa-miR-629-3p
- hsa-miR-642a-5p
- hsa-miR-4287
- hsa-miR-548g-3p
- hsa-miR-6867-3p
- hsa-miR-6818-3p
- hsa-miR-6895-3p

microRNA set: SP9
